Organism: Homo sapiens
Source: KEA3, Cheng.KSIN library
Content: kinase-substrate interactions compiled by Cheng and colleagues

Substrates (111):
ARID3A, ARIH2, ASCC1, BCL3, CAMK1D, CAMKK1, CBL, CCNQ, CDK2AP1, CHAF1B, CSDC2, CSRP3, DAZAP1, DDX39A, DNMT3A, DUT, EBF4, EIF4A3, EIF4H, ELL3, ENO1, ERF, EXOSC3, FIP1L1, GATA3,
GPBP1, GPBP1L1, HIRIP3, HMGN1, IRF3, IRF5, KDM5D, KHDRBS1, KHDRBS2, LAS1L, LRRFIP1, MAPKAPK3, MBNL3, MCM7, MDM2, MEOX1, MLF2, MLX, MTA1, MYRF, NCBP2, NCOA4, NELFA, NEUROD4, NIPBL,
NUCLEOLIN, NUP35, PARK7, PAXBP1, PCBD1, PCBP2, PIR, POLD4, POLR1C, POLR3K, PPIE, PPP1R13L, PPP1R8, PRPF8, PSMA6, PSPC1, R3HDM2, RAD23B, RAN, RBM17, RCHY1, RNASEH2C, RPA2, RPA4, RUVBL1,
RUVBL2, SAFB2, SLC4A1AP, SMARCC2, SMPX, SNUPN, SP100, SPAG7, SPEG, SRSF2, SSX2, STON1, TBC1D22A, TDP2, TIA1, TP53, TSC22D4, UBE2I, UBE2V2, UHMK1, UTP18, XPA, XPO1, XRCC1, XRCC4,
ZBTB4, ZC3H7A, ZFP36, ZHX1, ZMYM3, ZNF160, ZNF248, ZNF345, ZNF414, ZNF765, ZNF784

Kinase: STK17A (serine/threonine kinase 17a)
